Organism: Homo sapiens
Source: Gene Ontology annotations
Aspect: molecular function
Evidence codes: IBA biological aspect of ancestor; IDA direct assay; IEA electronic annotation; IGI genetic interaction; IMP mutant phenotype; IPI physical interaction; ISS sequence or structural similarity; TAS traceable author statement

Genes annotated directly (48):
- ANXA4 (annexin A4): enables, IDA (part of negative regulation of canonical NF-kappaB signal transduction; has input NFKB1) PMID:20237821
- DACT1 (dishevelled binding antagonist of beta catenin 1): enables, IGI with CTNNB1, LEF1 (has input LEF1; part of negative regulation of transcription by RNA polymerase II; part of negative regulation of canonical Wnt signaling pathway; occurs in nucleus; has input CTNNB1) PMID:18936100
- NR0B2 (nuclear receptor subfamily 0 group B member 2): enables, IDA PMID:27471003
- HES6 (hes family bHLH transcription factor 6): enables, ISS (part of positive regulation of transcription by RNA polymerase II; has input HES1); IEA
- ID1 (inhibitor of DNA binding 1): enables, TAS PMID:14522471; IDA PMID:7665172; IEA
- TRIB1 (tribbles pseudokinase 1): enables, IDA (has input CEBPB) PMID:17724128; IEA
- ZNF451 (zinc finger protein 451): enables, IDA (has input SMAD2; has input SMAD4) PMID:24324267
- LEF1 (lymphoid enhancer binding factor 1): enables, IDA (has input ESR1) PMID:18794125
- ID4 (inhibitor of DNA binding 4): enables, IDA PMID:7665172
- DNAJB1 (DnaJ heat shock protein family (Hsp40) member B1): enables, IDA PMID:9499401
- PIAS4 (protein inhibitor of activated STAT 4): enables, IBA
- TSC22D3 (TSC22 domain family member 3): enables, IDA PMID:15031210; IBA
- DDIT3 (DNA damage inducible transcript 3): enables, ISS (has input CEBPB); IEA
- ID3 (inhibitor of DNA binding 3): enables, TAS PMID:25248477; IEA
- TAF1 (TATA-box binding protein associated factor 1): enables, IDA (has input TP53; part of cellular response to UV; part of DNA damage response; part of negative regulation of transcription by RNA polymerase II) PMID:24289924
- NKX3-1 (NK3 homeobox 1): enables, IDA (has input ESR1) PMID:18794125
- TAF3 (TATA-box binding protein associated factor 3): enables, IDA (has input TP53) PMID:18549481; IEA
- TFAP2A (transcription factor AP-2 alpha): enables, IDA PMID:8321221
- PIAS1 (protein inhibitor of activated STAT 1): enables, IDA PMID:9724754; IBA
- SMAD7 (SMAD family member 7): enables, IDA (part of negative regulation of transforming growth factor beta receptor signaling pathway) PMID:9256479; IBA; IEA
- WWP2 (WW domain containing E3 ubiquitin protein ligase 2): enables, IEA; ISS PMID:15047715
- TRAPPC2B (trafficking protein particle complex subunit 2B): enables, IDA PMID:11134351
- DAXX (death domain associated protein): enables, IDA (has input ETS1) PMID:10698492; IDA (has input AR) PMID:15572661
- MDFI (MyoD family inhibitor): enables, TAS PMID:8797820
- SMAD6 (SMAD family member 6): enables, TAS (part of negative regulation of transforming growth factor beta receptor signaling pathway) PMID:19018011; IDA (part of negative regulation of transforming growth factor beta receptor signaling pathway) PMID:9256479; IBA; IEA
- TCF23 (transcription factor 23): enables, ISS (has input TCF3; has input MYOD1; has input TCF3; has input MYOD1); IEA
- NFKBIA (NFKB inhibitor alpha): enables, IMP (part of negative regulation of transcription by RNA polymerase II; has input NFKB1) PMID:16938301; IEA
- ID2 (inhibitor of DNA binding 2): enables, TAS PMID:25248477; ISS (has input MYOD1; has input TCF3; has input MYOD1); IEA
- PASD1 (PAS domain containing repressor 1): enables, IDA (has input CLOCK) PMID:25936801
- PKD2 (polycystin 2, transient receptor potential cation channel): enables, IPI with ID2 (has input ID2) PMID:16311606
- HSPA1A (heat shock protein family A (Hsp70) member 1A): enables, IDA PMID:9499401
- SRI (sorcin): enables, ISS (has input UniProtKB:Q99MZ3); IEA
- LYAR (Ly1 antibody reactive): enables, IDA (has input IRF3; occurs in nucleus) PMID:31413131
- PURA (purine rich element binding protein A): enables, IEA
- CTNNBIP1 (catenin beta interacting protein 1): enables, IDA (has input CTNNB1; part of negative regulation of canonical Wnt signaling pathway) PMID:11751639
- NCOA2 (nuclear receptor coactivator 2): enables, IDA (has input GLI2; part of smoothened signaling pathway) PMID:39531503
- SIN3A: enables, IDA (has input STAT3) PMID:22783022
- PKD1 (polycystin 1, transient receptor potential channel interacting): enables, ISS; IEA
- NFKBIL1 (NFKB inhibitor like 1): enables, IBA; IEA
- SNIP1 (Smad nuclear interacting protein 1): enables, IBA; IEA
- SIRT1 (sirtuin 1): enables, IDA (has input TP53; part of negative regulation of DNA damage response, signal transduction by p53 class mediator; part of negative regulation of transcription by RNA polymerase II) PMID:11672523
- PIAS3 (protein inhibitor of activated STAT 3): enables, IBA
- PIAS2 (protein inhibitor of activated STAT 2): enables, IBA
- HEXIM1 (HEXIM P-TEFb complex subunit 1): enables, IDA (part of negative regulation of transcription elongation by RNA polymerase II) PMID:14580347
- TFDP3 (transcription factor Dp family member 3): enables, IDA (has input E2F3; has input E2F1; has input E2F5; has input E2F4) PMID:17062573
- KEAP1 (kelch like ECH associated protein 1): enables, IDA (has input NFE2L2) PMID:17015834
- ELK1 (ETS transcription factor ELK1): enables, IEA
- NFIB (nuclear factor I B): enables, IDA PMID:9099724

GO term: transcription regulator inhibitor activity
A molecular function regulator that inhibits the activity of a transcription regulator via direct binding and/or post-translational modification.
Identifier: GO:0140416
Parent terms: is a molecular function inhibitor activity
